Lymphocyte activation gene 3 protein (LAG3)
Therapeutic Target Database, successful target

Gene: LAG3
Synonyms: Protein FDC; LAG-3; FDC; CD223
Class: Immunoglobulin
Function: Delivers inhibitory signals upon binding to ligands, such as FGL1. FGL1 constitutes a major ligand of LAG3 and is responsible for LAG3 T-cell inhibitory function. Following TCR engagement, LAG3 associates with CD3-TCR in the immunological synapse and directly inhibits T-cell activation. May inhibit antigen-specific T-cell activation in synergy with PDCD1/PD-1, possibly by acting as a coreceptor for PDCD1/PD-1. Negatively regulates the proliferation, activation, effector function and homeostasis of both CD8(+) and CD4(+) T-cells. Also mediates immune tolerance: constitutively expressed on a subset of regulatory T-cells (Tregs) and contributes to their suppressive function. Also acts as a negative regulator of plasmacytoid dendritic cell (pDCs) activation. Binds MHC class II (MHC-II); the precise role of MHC-II-binding is however unclear. Lymphocyte activation gene 3 protein: Inhibitory receptor on antigen activated T-cells.

Drugs by highest clinical status
Approved: Relatlimab
Phase 2: Anti-LAG3 (inhibitor)
Phase 1/2: BMS-986016 (modulator); IMP-321 (immunomodulator); Favezelimab
Phase 1: IMP-701; GSK2831781 (inhibitor); INCAGN2385; Sym022; MK-4280; A289; GSK4074386; XmAb22841; FS118; RG6139; ADPT01
Investigative: IMP-731 (modulator); Concatameric LAG3Ig (modulator)
